# ZNF133 (zinc finger protein 133)

Organism: Homo sapiens
Source: ChEA3 tissue library, liver
Content: genes co-expressed with the factor in samples of this tissue

Co-expressed genes (300):
NEURL4, DEF8, ING5, RP11-318C24.1, UNC119B, INCA1, RNF215, TBC1D3B, RPL13, GAN, RFPL3S, DGCR8, CH17-270A2.2, HAUS5, OS9, ZNF337, RP11-195F19.5, CYP4F25P, DONSON, MORC2, ALX3, TIAL1, ZNF761, MLEC, RCC1,
ZNF550, DNAJB12, AGAP12P, SMG1P7, MAGED4, SLC9A7, SEPTIN7P9, BEND3, CDRT4, KIZ, VIPR2, RCN1P2, RBM5, TRPV5, RAD52, DCUN1D2, ZSCAN5A, TCL1B, ZNF211, ATP2A1, RP11-434D12.1, MSH5-SAPCD1, AP000347.4, GRIP2, DDX39B,
TBC1D26, RP11-392E22.5, PRIM2, AC240274.1, AGAP14P, FAM74A3, HYOU1, ASRGL1, OAZ3, CHFR, RP11-451G4.2, RP11-574K11.31, HMGB1P35, EIF4ENIF1, AMPD2, INHCAP, C19orf44, RP11-507K12.1, CPHL1P, H2BP2, STRIP1, CSPG4P10, MRPS6, AC144568.4, L3MBTL2,
RP11-1223D19.2, ZNF223, ZNF518A, CUL9, HCAR3, DNASE1, FAM86B3P, FAM219B, CLCN6, H1-12P, FER1L5, SLC44A3-AS1, ABC14-864958H18.2, RP11-340E6.1, KHDRBS2, MAPKBP1, AGAP10P, WASH6P, ZNF710, OR2A20P, SUZ12P1, CCDC192, KCNIP2, SMIM26, CWC15,
UST, METTL17, RBBP4P2, AC010646.3, OBI1, WDR77, RP11-159D12.5, GS1-259H13.13, LRRC63, RP11-166B2.1, MRPS31P5, NOL10, RP11-756A22.7, EIF2B4, RAB40A, PDPR, IQCC, PDPK1, ENPP7P4, IRF3, FAM90A2P, TRO, ADCY10P1, RBM8B, GFOD3P,
RP11-295H24.3, SUGT1, LINC03124, RP11-496H1.1, ZNF154, CSNK1G1, ZNF23, CSPG4P11, EMG1, LA16C-306E5.2, CH17-385C13.2, PDZK1P1, AGAP4, ZNF778, ATE1OSP, CTNNBIP1, VPS11, RP11-403F21.4, ADAM20P1, AGAP7P, FAM86KP, CCDC180, RP11-701H24.9, GPN2, TMEM260,
ZNRF2P2, MAGED4B, GAPDHS, ZNF320, PCBP2, FSD2, E2F4, DCP1A, ZNF415, CHTOP, CCL27, CCDC93, RP11-795F19.5, DNAJB13, ZNF137P, BMS1, FAM236A, RPL13AP7, MATN1, ABCD4, CLEC18C, TNNI3K, RP11-885B4.2, PPP2R2D, RPL17,
RP11-295P9.13, RP11-727A23.1, PMM2, NOMO2, PYY2, RP11-643G16.4, FLVCR2, AP1G2, ZNF629, SDHAP1, RCN1, RP11-497H16.7, COX7BP2, CR848007.2, ZNF969P, AC092651.1, MED8, RP11-100G15.12, TSPEAR, ZBTB45P1, C14orf93, ZNF816, ERICH6, MYH2, CTD-2666L21.1,
CHRNB2, ZNF322, RP1-283E3.4, NOP56, CRELD2, PDXDC1, LRRC7, FAM238B, PARG, RP11-55J15.2, ARHGEF25, RP11-23J9.7, FGF10, BAHD1, CHMP4A, TRPC5OS, H3-7, CDIPTOSP, AC025263.3, EIF2B2, AC007389.1, UBAP2, SALL4, RP11-262H14.11, RPL3,
AC073464.7, RHOBTB2, GJA9, CNKSR1, TMED7-TICAM2, RP11-23J9.6, RP11-113C12.4, CDRT15P1, TEPSIN, CLDN34, LRP2BP, LMAN1L, NSFL1C, DUS2, RP4-777O23.3, FAM90A26, STXBP4, CSNK2A3, GNL3, MUC22, CELF6, NUS1P2, RANBP1, ADAD2, OOSP1,
HSPA12A, PLAG1, ARMH4, BEND3P3, ZBTB40, GTF3C2, ZNF404, ZSCAN4, HSD3BP5, RTL1, TDH, SRP54-AS1, AP002884.2, COX20P1, AC092835.2, SNHG32, AC018804.6, ZNF705EP, SCMH1, ZNF614, RFPL2, NLRP3P1, MED28P7, C3orf80, HAPSTR1,
RPS6KB2, CHKA, SNHG33, CNTN4, SULT1A3, BEND3P1, VDAC1P8, AC213203.1, AC010642.2, NCOR1P1, AC007228.8, ABHD16A, RP11-553K23.2, AC004386.4, GPR79P, PHKG2, ZNF410, RP11-73B2.6, PCBP2P1, RP11-542C16.2, BMS1P21, RPS4XP16, RP1-131F15.2, AC005779.2, RP11-403I13.4
